Organism: Homo sapiens
Source: ChEA3 tissue library, cervix
Content: genes co-expressed with the factor in samples of this tissue

Co-expressed genes (300):
RP1-145M24.1, WDR70, RBMX2P3, AMMECR1L, ZKSCAN2, VWA7, CYP4A22, SNX18P3, RP11-19G24.1, NLK, MLLT10, GLI2, RP11-330C7.3, RP11-12J10.3, RP11-411G7.2, AC005363.9, PICK1, OFD1P17, KIF25, SPDYE3, PIK3C2B, ZNF629, AC000078.5, QRSL1P3, OR2W6P,
RP11-556O9.3, ATP5PDP4, PRSS48, SMG1P7, EIF4BP5, RP11-271K11.5, RP11-74D7.1, RP11-589M4.4, RP11-180P8.5, HROB, TCF20, MARK2P9, SRF, RP11-274J7.3, RP5-916O11.3, NANOGP5, SH3BP5, DAGLA, OR5BH1P, CTD-2012J19.1, TRIM17, WNK1, RP11-98J23.2, NPIPB9, CTD-2083E4.5,
RP11-1174L13.2, RP11-8L18.2, PRR4, STH, RP11-201O14.1, CTD-2146O16.1, LRRC38, MTCYBP3, RP11-667M19.9, RP11-328C8.2, ANKRD39, SHMT1P1, SPECC1L, RP11-834C11.7, RP11-247I13.6, RP11-553D4.2, LDHAL6FP, HSPA12A, LHX4, RP4-814D15.1, RP11-216N14.7, HNRNPMP1, CHADL, METTL27, RP11-220I1.4,
AVPR2, CTB-2L9.1, PHB1P21, PLET1, CTD-2228K2.2, NUTM2E, SPDYE2, CCNT1, SH3GL1P2, SPDYE8, RP11-188C12.2, KCNIP3, RP4-800G7.3, ANKRD18A, CTD-3214H19.12, RPS3P2, RP11-82O19.2, RP4-758J24.4, MED1, HDAC1P2, EIF2B4, RPL7P4, FBXW8, RP11-174O3.3, MAGI1,
PDE8B, UBE2CP1, RP11-347C12.1, RPS4XP17, SEPTIN7P1, RP11-1060J15.3, KRT8P4, SSC4D, SMG1P6, ANGPTL8, VDAC1P11, AC004893.10, SOCS7, CTD-2583A14.10, PRDX3P2, COQ10BP2, RP11-290L1.4, TNKS2, ZNF124, YPEL4, CTD-2339M3.1, FOSL1P1, ZNF767P, KDM4A, AC069368.3,
BEST2, SHBG, U51561.1, AC068279.3, RPL7AP34, AC010240.2, RAB11FIP1P1, TPM3P1, SULT1C5P, NUTM2D, RCC2P6, HNRNPH1P1, EEF1B2P7, AC023271.1, RP11-170N16.2, RP11-214K3.5, CTBP2P8, TNPO1, RP11-453N18.1, SPDYE21, SLC7A5P1, PBX2, RP11-95I19.2, C1orf146, RP11-457I16.4,
CHODL, SLC25A25, VPS52, SOCS5P4, CCT7P1, MORF4L1P1, INSRR, RP11-325E14.5, RP11-641C17.1, DPRXP3, NBPF20, ASMT, HSPA8P14, PIP5K1A, ITFG2, L3MBTL2, CBX3P5, ALG3P1, CTD-2024I7.1, PLN, ZNF343, BLTP2, ZNF746, SUSD2, RP11-241J12.1,
ARMC5, USP36, NRBF2P5, RP11-384K6.6, H2AZP4, VSTM2B, MFSD1P1, KCTD9P5, ATP1B1P1, AC007256.5, AL121578.7, RP11-162A12.3, P2RX6, COX5BP2, RP11-95J11.1, RP11-624D20.1, BANF1P1, RP3-348I23.3, MINDY4, CFL1P3, RP13-225O21.5, CHCHD4P3, OR52T1P, ANKRD61, WFDC12,
GTF2IP9, NEURL4, RAC1P7, RP11-325E5.4, NBPF9, BNIP3P42, HEMK2, RP11-764I5.1, RPS2P41, ETV2, RP3-407E4.3, TEN1-CDK3, MYOCD, POTED, SNX18P7, FREY1, RP11-831F12.3, RP4-730K3.3, MYBPH, LZTS2, RP11-504G3.4, INTS4P1, RP3-406A7.5, RP4-800M22.2, CTC-463N11.1,
TRAPPC14, RP11-572M11.2, GGT8P, MRTFA, SH3GL1P1, NUTM2HP, ANO7, RP4-592A1.2, RP11-101O6.2, JPH2, TEX38, CTNS, ZSCAN5DP, BX072566.1, OR11A1, OCLM, OR7E117P, COLEC10, CSRNP2, AC131056.6, RP11-125F14.2, EIF4HP1, EDDM3CP, TNPO2, PHF5AP1,
GATA1, PHB1P2, QRICH1, TNRC6A, GABRB2, PLIN4, RP11-478C1.8, PPIAP30, PRPS1P2, RP11-718B12.5, NUAK1, ATP5MFP6, PRDM11, COX6CP10, DHX57, RP11-810P12.1, TSSK3, XXBAC-B562F10.11, MYL6P2, DHX33, DLG4, ZNF101P2, AIG1P1, MZT1P1, ANP32CP,
IFT140, MIPEPP1, CTD-2017C7.3, POGZ, DCAF1, SNRPCP4, STARD8, KRT86, RP11-927P21.6, PTP4A1, RP11-144H23.2, RP4-612C19.2, EMG1, RP11-167P22.4, SLC45A4, RPL12P44, AURKC, FBXO31, CYCSP11, NOP9, COX7A2P1, RP11-667M19.5, EYA4, SMG1P2, RP11-365D23.4

Transcription factor: ZNF34 (zinc finger protein 34)
